PD017509
Homo sapiens, Probes & Drugs

Targets (9):
- HRH1 (histamine receptor H1): biochemical pActivity 5.1
- TMEM97 (transmembrane protein 97): biochemical pActivity 5.36
- ADORA1 (adenosine A1 receptor): biochemical pActivity 7.59; cellular pActivity 8.72
- HSP90B1 (heat shock protein 90 beta family member 1): biochemical pActivity 6.27
- ADORA3 (adenosine A3 receptor): biochemical pActivity 6.75; cellular pActivity 6.86
- OXGR1 (oxoglutarate receptor 1): biochemical pActivity 7.02
- ADORA2B (adenosine A2b receptor): biochemical pActivity 6.58; cellular pActivity 6.96
- ADORA2A (adenosine A2a receptor): biochemical pActivity 8.01; cellular pActivity 7.47
- SIGMAR1 (sigma receptor chaperone 1): biochemical pActivity 5.38
